3'-5'-exodeoxyribonuclease activity (GO:0008296)
Danio rerio, FishEnrichr library GO Molecular Function 2018

Set type: genes annotated to a Gene Ontology molecular function

Genes (9):
apex1, apex2, eri2, meiob, pold1, pole, si:ch1073-296i8, si:ch1073-385f13, tatdn1
